# positive regulation of protein secretion

Organism: Canis lupus familiaris
Source: Gene Ontology annotations
Aspect: biological process
Evidence codes: IBA biological aspect of ancestor; IEA electronic annotation; ISS sequence or structural similarity

Any process that activates or increases the frequency, rate or extent of the controlled release of a protein from a cell.

Genes annotated directly (4):
- A0A8I3MLP2: involved in, IBA
- INS (insulin): involved in, IBA; IEA
- POFUT3 (protein O-fucosyltransferase 3): involved in, IEA; ISS
- TGFB1 (transforming growth factor beta 1): involved in, IEA; ISS

Genes annotated directly: involved in, IEA (14):
EXPH5, TMED10, TGFB2, GOLPH3L, PPID, ANKRD1, FGG, CD2AP, FGB, APBB3, ATP13A2, SYTL4, TGFB3, POFUT4

Further genes annotated to more specific terms (34):
- STX4 (syntaxin 4)
- CAPN10 (calpain 10)
- SLC2A2 (solute carrier family 2 member 2)
- GPER1 (G protein-coupled estrogen receptor 1)
- ISL1 (ISL LIM homeobox 1)
- DOC2B (double C2 domain beta)
- TCF7L2 (transcription factor 7 like 2)
- IRS2 (insulin receptor substrate 2)
- BLK (BLK proto-oncogene, Src family tyrosine kinase)
- TRPM5 (transient receptor potential cation channel subfamily M member 5)
- NLGN2 (neuroligin 2)
- ADCY8 (adenylate cyclase 8)
- GCK (glucokinase)
- TLR4 (toll like receptor 4)
- MLXIPL (MLX interacting protein like)
- FFAR1 (free fatty acid receptor 1)
- F2RL1 (F2R like trypsin receptor 1)
- LRRC8A (leucine rich repeat containing 8 VRAC subunit A)
- GCG (glucagon)
- MCU (mitochondrial calcium uniporter)
- TRH (thyrotropin releasing hormone)
- GHRL (ghrelin and obestatin prepropeptide)
- SOX4 (SRY-box transcription factor 4)
- NR1H4 (nuclear receptor subfamily 1 group H member 4)
- PTPN23 (protein tyrosine phosphatase non-receptor type 23)
- C2CD2L (C2CD2 like)
- TLR2 (toll like receptor 2)
- UCN3 (urocortin 3)
- TM7SF3 (transmembrane 7 superfamily member 3)
- C1QTNF3 (C1q and TNF related 3)
- NNAT (neuronatin)
- RFX6 (regulatory factor X6)
- OR51E2 (olfactory receptor family 51 subfamily E member 2)
- TMEM181 (transmembrane protein 181)

Identifier: GO:0050714
Synonyms: up regulation of protein secretion; up-regulation of protein secretion; upregulation of protein secretion
Parent terms: is a regulation of protein secretion; is a positive regulation of protein transport; is a positive regulation of secretion by cell
Regulates: positively regulates protein secretion
Child terms with annotated genes: positive regulation of insulin secretion (27); positive regulation of Wnt protein secretion (2); positive regulation of adiponectin secretion (1); positive regulation of renin secretion into blood stream (2); positive regulation of matrix metallopeptidase secretion (2)
